Organism: Homo sapiens
Source: Harmonizome dataset Rummagene Transcription Factor Associations 2026
Set type: transcription factor
Association: gene-transcription factor associations from automated text-mining of biomedical literature
Measurement: association by text-mining

Genes (229):
P3H1, ZFPM2, BCL2, NFIA, TMEFF2, PCBP3, PCSK6, PDZRN3, KIF13B, CUX2, FNDC1, KIRREL3, ATP1B3, PRUNE2, DISC1, CBARP, IGSF3, SLC9A9, PLCE1, STAC2, SORCS3, TSHZ2, TNFRSF21, KIF21A, HPCA,
GALNTL6, SLC35F4, RTL9, CAPN15, NRG3, SNAP25, DAAM1, GRIK2, TNFRSF25, SOX5, SCN9A, ADRA2A, OPHN1, DOCK4, PTCHD1, ZMAT4, AKAP12, PHF3, ADAMTS14, FREM1, RGL1, NTM, RBFOX1, TSPAN18, SHISA9,
THSD7B, PTDSS1, PDCD4, STX4, PDE9A, RHOJ, KCNIP4, CNTFR, CDH8, CHST8, ROR1, DLGAP1, ACOT7, STK40, POLE, HLF, EBF1, PTPN5, SYT1, LYPD6, GRM1, ARHGAP18, PTGER4, SNX25, NRP1,
CAPN1, DDHD1, GPM6A, ENC1, FAT3, CPM, DCN, SLC38A1, SLC5A8, ITGA7, CACNA2D3, PRDM8, LRFN2, CHRM3, TMEM65, ZMYND8, FNBP1L, MROH1, KIRREL1, CCDC85A, CENPT, EVA1A, ITPR1, BRINP1, CEMIP2,
SNX24, FAM219A, STIM1, XKR6, FAF1, CENPF, MGLL, CTTNBP2, GFRA2, TMX3, WDR11, IGSF9B, SCGN, PALS1, C1orf21, RORA, CFAP58, UNC5D, WIPF3, SLC1A2, NFASC, NDFIP1, HCN1, FBXL17, NFIX,
SLC47A1, COPA, ATP6V0A1, MGAT5B, NTNG1, PAX2, ADAMTSL3, AHI1, NXPH1, SPSB4, SATB2, PTPRD, TMEM255A, ADAMTSL1, TRPM3, TCF4, COL1A2, KCNQ5, PTGFRN, GABRB3, MAP2K4, ACSL3, GRK3, CNKSR2, OLFM1,
TCF12, KDM4C, FRMD4B, CCSER1, CDH23, DOCK8, EBF2, NDEL1, PFKP, NCAM1, ECHDC2, KCTD8, FARP1, INSC, SPTAN1, GDA, TMEM164, GPR139, GATAD2B, KCNH8, GRIN2A, EPHA8, EDNRB, PDE3A, LIN28B,
PYGB, SPRED2, PEAK1, NOTCH2, NMD3, ATP6V1C2, MAP2K3, PPP1R13B, PXYLP1, PTPRO, HS3ST4, LIMK1, RASAL2, TACR1, GLRA1, MMP17, BDNF, TET3, ATRNL1, WDR37, STK32A, SV2B, LHFPL3, FAM43A, LIMA1,
RNF152, RFX8, PARM1, PASK, TRPV3, WNT7B, SKAP1, GRIP2, KAZN, GALNT14, RTN4RL1, SYT10, PLEKHG5, PLAT, LDB2, MDGA1, HOMER1, NPPC, SLC24A2, PDE4B, PARD3, RUNX1T1, ZNF462, KCND3, CPNE5,
OSBPL8, ANTXR2, TLN2, C8orf34

Set: PMC11801220-NIHMS2038999-supplement-15.xlsx-Exc-PBX3-gene_PBX3
Study: PMC11801220
